GO term: myoblast migration
Species: Homo sapiens
Database: Gene Ontology annotations
Description: The orderly movement of a myoblast from one site to another, often during the development of a multicellular organism. A myoblast is a cell type that, by fusion with other myoblasts, gives rise to the myotubes that eventually develop into skeletal muscle fibers.
Identifier: GO:0051451
Parent terms: is a muscle cell migration
Child terms with annotated genes: myoblast migration involved in skeletal muscle regeneration (3)
Aspect: biological process
Evidence codes: IBA biological aspect of ancestor; IDA direct assay; IEA electronic annotation; IMP mutant phenotype; ISS sequence or structural similarity

Genes annotated directly (5):
- MEGF10 (multiple EGF like domains 10): involved in, IMP PMID:28498977; IBA; IEA
- ITGB1BP1 (integrin subunit beta 1 binding protein 1): involved in, ISS; IEA
- ROCK1 (Rho associated coiled-coil containing protein kinase 1): involved in, ISS; IEA
- THBS4 (thrombospondin 4): involved in, IDA PMID:7519904
- SIX1 (SIX homeobox 1): involved in, ISS

Further genes annotated to more specific terms (3):
- AKIRIN1 (akirin 1)
- ANXA1 (annexin A1)
- MSTN (myostatin)
